# menaquinone catabolic process

Organism: Homo sapiens
Source: Gene Ontology annotations
Aspect: biological process
Evidence codes: IBA biological aspect of ancestor; IDA direct assay

The chemical reactions and pathways resulting in the breakdown of menaquinones, any of the quinone-derived compounds synthesized by intestinal bacteria. Structurally, menaquinones consist of a methylated naphthoquinone ring structure and side chains composed of a variable number of unsaturated isoprenoid residues. Menaquinones have vitamin K activity and are known as vitamin K2.

Genes annotated directly (5):
- CYP4F11 (cytochrome P450 family 4 subfamily F member 11): involved in, IDA PMID:24138531; IBA
- CYP4F12 (cytochrome P450 family 4 subfamily F member 12): involved in, IBA
- CYP4F2 (cytochrome P450 family 4 subfamily F member 2): involved in, IDA PMID:24138531; IBA
- CYP4F3 (cytochrome P450 family 4 subfamily F member 3): involved in, IBA
- CYP4F8 (cytochrome P450 family 4 subfamily F member 8): involved in, IBA

Identifier: GO:0042361
Synonyms: menaquinone breakdown; menaquinone catabolism; menaquinone degradation; menatetrenone catabolic process; menatetrenone catabolism; multiprenylmenaquinone catabolic process
Parent terms: is a menaquinone metabolic process; is a ketone catabolic process
